Organism: Sus scrofa
Source: Gene Ontology annotations
Aspect: biological process
Evidence codes: IEA electronic annotation

Genes annotated directly (1):
- INTS1 (integrator complex subunit 1): involved in, IEA

GO term: U2 snRNA 3'-end processing
Any process involved in forming the mature 3' end of a U2 snRNA molecule.
Identifier: GO:0034474
Synonyms: U2 snRNA 3' end processing
Parent terms: is a snRNA 3'-end processing
